# acute megakaryocytic leukemia

Organism: Mus musculus
Source: Alliance of Genome Resources disease annotations
Evidence codes: IEA electronic annotation

An acute myeloid leukemia that derives from blood-forming tissue in which megakaryocytes proliferate in the bone marrow and circulate in the blood in large numbers.

Associated genes (8):
- Abcg3 (ATP binding cassette subfamily G member 3): marker via orthology, IEA based on ABCG2 (Hsa)
- Gfi1b (growth factor independent 1B): marker via orthology, IEA based on GFI1B (Hsa)
- Jak3 (Janus kinase 3): implicated via orthology, IEA based on JAK3 (Hsa)
- Mrtfa (myocardin related transcription factor A): implicated via orthology, IEA based on MRTFA (Hsa)
- Sncb (synuclein, beta): marker via orthology, IEA based on SNCB (Hsa)
- Ezh2 (enhancer of zeste 2 polycomb repressive complex 2 subunit): implicated via orthology, IEA based on EZH2 (Hsa)
- Pramel13 (PRAME like 13): marker via orthology, IEA based on PRAME (Hsa)
- Abcg2 (ATP binding cassette subfamily G member 2 (Junior blood group)): marker via orthology, IEA based on ABCG2 (Hsa)

Further genes annotated to more specific terms (1):
Gata1

Identifier: DOID:8761
Synonyms: acute megakaryoblastic leukaemia, FAB M7; acute megakaryoblastic leukemia; acute megakaryoblastic leukemia, FAB M7; acute megakaryoblastic leukemias; Acute Megakaryocytic Leukemias; acute myeloid leukemia, M7
Parent terms: is a acute myeloid leukemia
Child terms with annotated genes: myeloid leukemia associated with Down Syndrome (1)
